# peritonei

Organism: Homo sapiens
Source: Harmonizome dataset GeneRIF Biological Term Annotations
Set type: biological term
Association: gene-biological term associations from literature-supported statements describing functions of genes
Measurement: association by literature curation

Genes (9):
- CDH1 (cadherin 1)
- CDH2 (cadherin 2)
- JUN (Jun proto-oncogene, AP-1 transcription factor subunit)
- KRAS (KRas proto-oncogene, GTPase)
- MCL1 (MCL1 apoptosis regulator, BCL2 family member)
- MUC2 (mucin 2, oligomeric mucus/gel-forming)
- REG4 (regenerating family member 4)
- TP53 (tumor protein p53)
- VIM (vimentin)
